Gene set: H3K27me3 CD8 Memory Primary Cells
Species: Homo sapiens
Database: Enrichr library Epigenomics Roadmap HM ChIP-seq
Set type: genes marked by a histone modification in a cell type, from ChIP-seq
Resource: http://www.roadmapepigenomics.org/

Genes (1373):
AADAC, AADAT, ABCC3, ABCC9, ACHE, ACOT12, ACR, ACSL6, ACTBL2, ACTL6B, ACVRL1, ADAM12, ADAM33, ADAM9, ADAMTS1, ADAMTS19, ADAMTS3, ADAMTS8, ADAMTSL2, ADAP2, ADCY1, ADCY5, ADCY6, ADM, ADORA2B,
AEBP1, AFAP1L1, AFP, AGBL4, AGTR1, AHCY, AKAP7, AKR1E2, ALDH2, ALDH7A1, ALPL, ALX4, AMOTL2, ANGPTL2, ANK1, ANKRD29, ANKRD45, ANKRD50, ANKS1B, ANPEP, ANTXR1, ANXA13, ANXA3, APBB2, APCDD1,
APOB, APOE, ARHGAP20, ARHGAP29, ARHGAP44, ARHGAP8, ARHGDIG, ARHGEF26, ARHGEF40, ARHGEF7, ARK2C, ARSJ, ART1, ARX, ASAP2, ASB10, ASB14, ASB15, ASCL2, ASCL4, ASTN1, ASTN2, ATCAY, ATOH8, ATP1B2,
ATP2C2, ATP4A, ATP6V1C2, ATP8A2, ATP8B1, ATRNL1, AVPR1A, AXL, B3GALT5, B3GAT1, B3GAT2, B3GNT7, B4GALNT2, B4GALT6, BAALC, BACE1, BACE2, BAIAP2L1, BAIAP3, BAMBI, BARHL1, BARHL2, BARX2, BAZ2B, BCAT1,
BCL11A, BCL2L2, BCL7A, BDKRB2, BDNF, BEAN1, BHLHE22, BHMT2, BICC1, BIN1, BIVM, BMPER, BOC, BOK, BPI, BSN, BSND, BTC, C1QTNF4, C2CD4A, C2CD4C, C8A, CA12, CA14, CA7,
CABLES1, CABP7, CACNA1B, CACNA2D3, CACNB4, CACNG4, CADM1, CADPS2, CALB1, CALB2, CALCA, CALD1, CAMKV, CAP2, CAPS2, CARD14, CARD6, CARTPT, CASKIN1, CASQ1, CASR, CAV2, CBFA2T3, CBLN1, CBS,
CBX2, CCBE1, CCDC149, CCDC169, CCDC169-SOHLH2, CCDC27, CCDC63, CCDC85A, CCNA1, CCNJL, CCR10, CCR6, CD209, CD70, CD86, CD8A, CDA, CDC42BPA, CDC42EP1, CDCA7, CDH13, CDH16, CDH23, CDH6, CDHR1,
CDX2, CEACAM1, CEACAM18, CEACAM3, CEACAM4, CEACAM5, CEACAM6, CEACAM7, CECR2, CELSR3, CERKL, CERS1, CFD, CGNL1, CGREF1, CHAD, CHDH, CHI3L1, CHMP4C, CHN1, CHN2, CHRD, CHRNA3, CHRNA4, CHRNA9,
CHRNB2, CHRND, CHST1, CHST3, CHST5, CHST6, CHST8, CHSY3, CIDEA, CIITA, CIZ1, CKM, CLCA2, CLCA4, CLDN1, CLDN11, CLEC1A, CLGN, CLMP, CLRN1, CLSTN2, CLU, CLVS1, CLVS2, CMTM2,
CNTFR, CNTN4, CNTN5, CNTNAP1, CNTNAP2, CNTNAP5, COL14A1, COL15A1, COL19A1, COL1A1, COL4A3, COL4A4, COL5A3, COL8A1, COL9A2, COL9A3, COX6B2, COXFA4L2, CPA3, CPLX2, CPNE2, CPNE4, CPNE5, CPNE6, CPT1C,
CPXM1, CREB3L1, CREG2, CRH, CRLF1, CST11, CST6, CTAGE1, CTAGE15, CTAGE4, CTAGE6, CTAGE8, CTAGE9, CTDSPL, CTNNA3, CTSG, CUX2, CXCL14, CXXC4, CYBRD1, CYP11A1, CYP26B1, CYP27A1, CYP2A13, CYP2A6,
CYP2A7, CYP2G1P, CYP4F3, CYP4X1, CYTL1, DAAM2, DAB1, DAB2, DAPK1, DCLK2, DDIT4L, DEFB125, DEFB126, DENND5B, DGAT2, DGKZ, DKK2, DKK3, DKKL1, DLL4, DLX4, DMGDH, DMRT2, DMRTA1, DNAJC22,
DNER, DNM3, DOC2A, DOK5, DOK6, DOK7, DPYSL2, DPYSL3, DPYSL5, DRD1, DRD3, DRD4, DSC3, DSG2, DSP, DTNA, DTX4, DUOX1, DUOXA1, DUOXA2, DUSP15, DUSP19, DYNC1I1, DYRK4, DYSF,
DZIP1, DZIP1L, E2F8, EBF1, ECT2L, EDARADD, EDNRA, EGFEM1P, EGFL6, EGFLAM, EHD2, EHF, ELAVL2, ELAVL3, ELAVL4, ELN, ELOVL3, EMCN, EMID1, EMILIN2, EMILIN3, EML6, ENDOV, ENO4, ENOX1,
ENPP5, EPB41L4A, EPDR1, EPHA1, EPHA7, EPHA8, EPHB4, EPHX3, EPN3, ERC2, ESRRG, ETV4, EVC2, EVI5, EYA4, F11, F2RL1, F3, F5, FA2H, FAAH, FADS2, FAIM2, FAM110C, FAM131B,
FAM151B, FAM163A, FAM171A2, FAM171B, FAM184B, FAM3B, FAM43A, FAM47E, FAM47E-STBD1, FBLN2, FBLN7, FBXL16, FCAMR, FCHO2, FERD3L, FERMT1, FFAR2, FGA, FGD3, FGF1, FGF14, FGF17, FGF18, FGF19, FGF20,
FGF5, FGFR2, FHAD1, FHOD3, FILIP1, FKBP1B, FKBP9, FLNC, FLT3, FLT4, FMN1, FMNL2, FMO6P, FMOD, FN1, FNBP1L, FNDC4, FNDC5, FOLR2, FOLR3, FOSL1, FOXB2, FOXD3, FOXE1, FRAS1,
FREM3, FRMD3, FRMD5, FRMPD1, FRMPD2, FRMPD2B, FRZB, FSTL3, FSTL4, FUT9, GABRA2, GABRB1, GABRR1, GAD2, GAL, GAL3ST4, GALNT3, GALR1, GAPT, GAS2, GCAT, GCKR, GDAP1L1, GDF1, GDF15,
GDF7, GEM, GFPT2, GFRA2, GFRA3, GGT7, GHR, GHSR, GIPC2, GJA1, GJA3, GJB2, GJB3, GLB1L3, GLIS1, GLRA1, GLT1D1, GLT8D2, GLYAT, GNAI1, GNAT2, GNB4, GNG11, GNG13, GNG4,
GOLM1, GPM6A, GPR101, GPR139, GPR153, GPR37L1, GPR63, GPRC5A, GPRC5B, GPRC5C, GPRIN1, GPX5, GREM1, GREM2, GRIA1, GRIK2, GRIK5, GRIN2D, GRIN3A, GRIN3B, GRK1, GRM1, GRTP1, GSC, GSC2,
GUCY1A2, GUCY1B2, GUCY2D, HAAO, HAND1, HAO2, HAP1, HAPLN1, HAPLN4, HAS2, HAS3, HCK, HCN2, HDAC9, HEPACAM, HES2, HES3, HES5, HES7, HHEX, HIF3A, HMGCS2, HOMER3, HOXB7, HOXD8,
HPCAL4, HPSE2, HR, HRG, HS3ST1, HSPB2, HTR1A, HTR3B, HTR6, HTR7, HYDIN, ID1, IFIT3, IGDCC3, IGDCC4, IGF2BP1, IGF2BP2, IGF2BP3, IGFBP1, IGFBP2, IGFBP3, IGFBP7, IGFL2, IGFL3, IGFL4,
IHH, IKZF2, IL11, IL17RB, IL17RD, IL1R2, IL20RA, IL23R, IL36B, IL6, IL7, ILDR1, INHA, INSL5, INSR, IQGAP3, IQSEC1, IQSEC2, ISL1, ITGA8, ITGA9, ITGB8, ITIH5, IZUMO1, JUP,
KANK4, KATNAL2, KAZN, KCNA1, KCNA4, KCNB1, KCNC3, KCNF1, KCNG4, KCNH3, KCNH4, KCNH8, KCNJ12, KCNJ18, KCNJ2, KCNK1, KCNK15, KCNMB2, KCNMB4, KCNN1, KCNN2, KCNS3, KCNT2, KCTD8, KHDRBS3,
KIAA1614, KIF19, KIF23, KIF7, KIRREL2, KISS1R, KITLG, KL, KLC3, KLF14, KLF17, KLF4, KLF5, KLHL23, KLHL29, KLHL31, KLHL35, KLK1, KLK10, KLRG2, KRT12, KRT26, KRT32, KRT83, KRT85,
KRTAP10-1, KRTAP10-10, KRTAP10-11, KRTAP10-12, KRTAP10-2, KRTAP10-3, KRTAP10-4, KRTAP10-5, KRTAP10-6, KRTAP10-8, KRTAP10-9, KRTAP5-10, KRTAP5-2, KRTAP5-5, KRTAP5-7, KRTAP9-2, KRTAP9-3, KRTAP9-4, KRTAP9-6, KRTAP9-7, KRTAP9-8, KRTAP9-9, L3MBTL1, LAD1, LAMA4,
LAMA5, LAMC1, LBX1, LCE6A, LDLRAD2, LGI1, LGMN, LGR4, LGR6, LHCGR, LHFPL4, LIF, LIN28A, LINC00261, LINGO3, LIX1, LMF1, LMNA, LMO2, LMOD1, LMOD3, LOXL2, LPAR1, LPAR3, LRAT,
LRFN5, LRIG3, LRP12, LRP3, LRRC10B, LRRC17, LRRC25, LRRC32, LRRC4C, LRRC55, LRRIQ4, LRRN2, LTBP1, LTK, LY6H, LY6K, LYN, LYPD5, LYVE1, MAGI1, MAGI2, MAK, MALL, MAML3, MAP2,
MAP6, MAPK12, MAPK4, MARK1, MARVELD3, MATN2, MATN3, MB21D2, MCAM, MCC, MCOLN2, MCTP1, MDFI, MED12L, MEFV, MEGF10, MEGF6, MEIS1, MEIS2, MEIS3, MEIS3P1, MEIS3P2, MERTK, METTL21C, MFAP2,
MFAP3L, MFAP5, MFSD2B, MGAT3, MGAT5B, MGLL, MIA2, MICAL3, MICOS10-NBL1, MIR1-1, MIR124-3, MIR125B1, MIR130A, MIR138-1, MIR148A, MIR184, MIR190B, MIR489, MIR9-3, MITF, MIXL1, MLF1, MMP16, MMP17, MNAT1,
MOBP, MPP3, MPPED1, MPZL2, MRAS, MRC2, MRGPRF, MRGPRX2, MRGPRX3, MSRB3, MSX1, MT1X, MT2A, MT3, MTMR7, MTSS1, MTUS1, MYCN, MYH10, MYH11, MYH14, MYH15, MYLK, MYO10, MYO1E,
MYO5C, MYO7B, MYOCD, MYOF, MYOM2, MYRIP, NAALAD2, NALCN, NAV1, NBEA, NBL1, NCAM2, NCAN, NCCRP1, NCS1, NDRG4, NEBL, NECAB1, NEFH, NEK3, NEK5, NETO2, NEURL1B, NEUROG2, NFASC,
NFE2, NGB, NHSL3, NID1, NID2, NIPAL2, NIPAL4, NKAIN1, NKAIN2, NKAIN3, NKAIN4, NKAPL, NKD2, NKX1-2, NLRP14, NMBR, NMU, NODAL, NOS2, NOTUM, NOVA2, NOXO1, NPFFR1, NPHS2, NPPB,
NPPC, NPR1, NPR3, NPY, NPY1R, NRCAM, NRN1, NRP1, NRP2, NSUN7, NT5E, NTF3, NTN3, NTN4, NTRK2, NUAK1, NXPH3, OBSL1, OC90, OCLN, OLFM2, OLIG1, OLIG2, OPCML, OPHN1,
OPRK1, OPRM1, OPTC, OR10A6, OR10H3, OR10H4, OR10T2, OR10X1, OR1N2, OR2AG1, OR2AG2, OR2W1, OR4D6, OR4K1, OR4L1, OR52E6, OR52E8, OR52I1, OR52I2, OR52L1, OR52L2P, OR52N4, OR56A5, OR6C2, OR6C70,
OR6C74, OR6C76, OR6K6, OR7G3, OR9K2, ORM1, ORM2, OTOF, OTOP2, OTOP3, OTP, OXTR, P2RY13, P2RY6, PACSIN1, PACSIN3, PADI2, PADI3, PALLD, PALM, PALM3, PALMD, PAMR1, PANX2, PAPOLB,
PAPPA, PAPSS2, PAQR9, PAX2, PAX5, PAX9, PCBP3, PCDH1, PCDH10, PCDH17, PCDH19, PCDH7, PCDHA2, PCDHA6, PCDHA8, PCDHB11, PCDHB12, PCDHB13, PCDHB14, PCDHB7, PCDHB8, PCDHGA1, PCDHGC4, PCGF2, PCOLCE2,
PDE1C, PDE4B, PDE7B, PDGFA, PDGFC, PDGFRL, PDK4, PDX1, PEAR1, PELO, PERP, PEX5L, PHLDA2, PHOSPHO1, PHOX2A, PHOX2B, PITPNM3, PITX3, PKD1L3, PKD2L1, PKDCC, PKP2, PLA2R1, PLAC9, PLCB1,
PLCD4, PLCE1, PLD5, PLEKHA7, PLEKHD1, PLEKHG6, PLK5, PLLP, PLOD2, PLSCR4, PLXDC2, PNMA2, PNOC, PNPLA5, PODN, PODXL, POLR2F, POU4F3, PPARG, PPFIA2, PPL, PPP1R14C, PPP1R1A, PPP1R1B, PPP1R3C,
PPP1R42, PPP2R2C, PPP3R2, PRDM12, PREX1, PREX2, PRKCG, PRKD1, PRKG1, PRLH, PRLHR, PROKR1, PROKR2, PROM1, PROS1, PRR15, PRRG4, PRSS23, PRSS35, PRSS48, PRSS50, PSD2, PSD3, PSG1, PSG3,
PSG4, PSG6, PSG7, PSG8, PSG9, PTGER1, PTGER3, PTGES, PTGIS, PTGS1, PTGS2, PTK7, PTMS, PTPN13, PTPN21, PTPN3, PTPRE, PTPRO, PTPRU, PTX3, PXDC1, PYGL, QRFPR, RAB11FIP4, RAB23,
RAB3C, RAB3IL1, RADIL, RAI14, RAI2, RAMP1, RARB, RARRES2, RASAL2, RASGEF1A, RASGEF1C, RASL11B, RAX, RBM20, RBM24, RBMS1, RBP1, RBP3, RBPMS, RCAN2, RCAN3, REEP1, RELN, REM1, REN,
RESP18, RET, RFTN2, RFX4, RFX6, RFX8, RGS22, RGS7, RHBDF1, RHBDL3, RHBG, RHCG, RHOJ, RIIAD1, RNASE12, RND3, RNF144B, RNF180, RNF207, RNF32, RORB, RPP25, RPRM, RPRML, RPS6KA2,
RRAGD, RSPO2, RTKN, RTN1, RTN4RL2, RUNDC3A, RUSC2, RXFP3, RXRG, RYR3, S100A7, S100A7A, S100A7P3, SACS, SALL2, SAMD13, SAMD14, SAXO4, SCGB1C1, SCGB1C2, SCGB3A2, SCIN, SCN1A, SCN4B, SCN8A,
SCRN1, SCUBE1, SCUBE2, SDC3, SDR16C5, SEC14L3, SEC14L5, SEMA3F, SEMA6D, SERPINB13, SERPING1, SETD7, SEZ6L2, SFRP5, SFTPC, SGK1, SGPP2, SH2D5, SH3BP4, SH3PXD2A, SHANK3, SHE, SHISA2, SHISA3, SIK1,
SIRPA, SIX4, SLC10A4, SLC12A8, SLC16A10, SLC16A12, SLC16A14, SLC16A8, SLC17A8, SLC1A3, SLC22A14, SLC22A15, SLC22A2, SLC22A7, SLC24A2, SLC24A4, SLC26A4, SLC27A2, SLC29A1, SLC29A4, SLC30A10, SLC30A3, SLC34A2, SLC35D3, SLC38A3,
SLC44A3, SLC44A5, SLC47A1, SLC47A2, SLC4A3, SLC4A4, SLC5A8, SLC6A1, SLC6A20, SLC6A3, SLC7A14, SLC8A2, SLC8A3, SLCO2A1, SLCO5A1, SLIT3, SLITRK5, SMAD5, SMAD6, SMO, SMPDL3A, SMTNL2, SNCA, SNCAIP, SNX22,
SNX32, SOHLH2, SORCS2, SOWAHC, SOX13, SOX17, SOX2, SOX4, SOX9, SPATA18, SPATA6, SPATS1, SPEG, SPIB, SPR, SPRR2A, SPRR2B, SPRR2D, SPRR2E, SPRR2F, SPRR2G, SPRY4, SPTBN1, SPTBN4, SPTSSB,
SPZ1, SRGAP1, SRY, SSTR2, ST6GALNAC2, ST6GALNAC5, STAC, STAC2, STARD6, STC1, STC2, STK32A, STK32B, STMN2, STMN4, STXBP1, STXBP5L, SULF2, SV2B, SWAP70, SYDE1, SYK, SYNC, SYNDIG1, SYNDIG1L,
SYPL2, SYT13, SYT14, SYT3, SYT6, SYT7, TAC3, TACR1, TAL1, TANC1, TAS2R7, TAT, TBC1D16, TBC1D8B, TBC1D9, TBX4, TCEAL5, TCF24, TCHH, TECTB, TEKT1, TEKT2, TESC, TEX9, TF,
TFAP2D, TFF3, TFPI2, TGFA, TGFB1I1, TGFB2, THBS2, THSD7A, THY1, TIMP2, TIMP3, TJP1, TLL2, TM2D2, TM4SF4, TMEFF2, TMEM132D, TMEM145, TMEM151A, TMEM163, TMEM176A, TMEM176B, TMEM196, TMEM200B, TMEM200C,
TMEM215, TMEM220, TMEM229A, TMEM235, TMEM26, TMEM38B, TMEM45A, TMEM51, TMEM74, TMEM98, TMSB15A, TNFRSF11B, TNFRSF21, TNFSF9, TNK1, TNNI3, TNRC18, TNS1, TP73, TPM3, TPPP3, TRH, TRHDE, TRIM17, TRIM29,
TRIO, TRNP1, TRPC3, TRPM2, TRPM8, TRPV4, TSPAN11, TSPEAR, TTC39A, TTC9, TTLL7, TTLL9, TUBA8, TUBB6, UBQLN3, UCHL1, UGGT2, UGT8, UNC13A, UNC80, URI1, USP43, UST, VANGL1, VANGL2,
VCAN, VDR, VGLL2, VIPR2, VLDLR, VMO1, VSIG10, VSTM2B, VSTM2L, VSTM5, VSX2, VWA2, VWA3B, VWA5B1, VWA5B2, WDFY3, WDR17, WDR86, WFDC1, WFDC10A, WFDC10B, WLS, WNK3, WNT10B, WNT11,
WNT3A, WNT9A, WSCD2, WWC1, XKR5, XKR7, ZBTB7C, ZBTB8A, ZDHHC23, ZG16B, ZIC5, ZMAT4, ZNF358, ZNF365, ZNF454, ZNF462, ZNF532, ZNF608, ZNF618, ZNF629, ZNF804B, ZSCAN12, ZYG11A
